Organism: Mus musculus
Source: Enrichr library MGI Mammalian Phenotype Level 4 2024
Set type: genes associated with a phenotype
Resource: http://www.informatics.jax.org/

Genes (9):
Nub1, Flt3l, Stk4, Ccr2, Pclaf, Ccr7, Bach2, Itgam, Duoxa2

Set: Decreased CD11b-high Dendritic Cell Number MP:0013649
